GO term: positive regulation of interleukin-22 production
Species: Mus musculus
Database: Gene Ontology annotations
Description: Any process that activates or increases the frequency, rate, or extent of interleukin-22 production.
Identifier: GO:0032746
Synonyms: positive regulation of IL-22 production; up regulation of interleukin-22 production; up-regulation of interleukin-22 production; upregulation of interleukin-22 production
Parent terms: is a positive regulation of cytokine production; is a regulation of interleukin-22 production
Regulates: positively regulates interleukin-22 production
Aspect: biological process
Evidence codes: IMP mutant phenotype

Genes annotated directly (1):
- Gpr65 (G-protein coupled receptor 65): involved in, IMP PMID:35668320
